# Colo-205 cell

Organism: Homo sapiens
Source: Enrichr library Tissue Protein Expression from ProteomicsDB
Set type: proteins with high abundance in a cell line or tissue by mass spectrometry
Resource: https://www.proteomicsdb.org/

Genes (301):
AADACL4, ABHD12B, ACOXL, ACTRT2, ADAM23, ADAM7, ADCY4, ADTRP, ALMS1P1, AMZ1, ANKAR, ANKRD33B, ANKRD53, AR, ARHGEF38, ARL11, ARMH1, ASB13, ASB4, ASCL2, ASIC1, AXIN2, B3GNT9, BAHCC1, BCDIN3D,
BSPH1, BTG1, C15orf61, C19orf81, C1orf185, CACNA1G, CAMK1G, CAMK2A, CARD6, CBY3, CCDC116, CCDC63, CCNI2, CCNO, CD1B, CD207, CDKN1C, CEP19, CFAP77, CHRNB1, CHST7, CLBA1, COL20A1, COQ4, CPXM2,
CRYBG2, CSRNP1, CXCR2, DACH2, DBP, DDX11L8, DDX12P, DEFB112, DENND1B, DIO2, DLL4, DNAJC22, DNAJC4, DQX1, DSPP, DUSP21, DUSP29, DUSP8, DYNLT5, E2F1, EDN1, ELK4, EPAS1, EPHA8, ERMN,
ERVMER34-1, EVC2, EVPLL, EYA1, FAM194C, FAM217A, FAM81B, FBXL19, FER1L4, FGF13, FGF19, FICD, FOS, FOXA2, FUT3, GALNTL6, GARIN5A, GARIN6, GCNT2, GGN, GLRA1, GLTPD2, GPR176, GRHL1, GRIP2,
HEATR4, HNF1B, HS6ST1, HTRA3, IL1A, IL36R, ISL2, JMJD8, KIAA0040, KIAA0319, KITLG, KLHL13, KLHL28, KRABD2, KRT39, KRT40, KRT74, KRTAP1-5, KRTAP13-1, KRTAP13-2, KRTAP13-4, KRTAP19-7, KRTAP2-4, KRTAP3-2, KRTAP3-3,
KRTAP4-1, KRTAP4-4, KRTAP6-1, KRTAP7-1, LANCL3, LILRA2, LINC03042, LIPT1, LMLN, LNX1, LRIG3, LRP11, LRRC55, LRRC66, LRRN2, LRRTM2, LYG1, MAF, MAG, MAGEE2, MBD6, MEI4, MFSD11, MGAT3, MIR22HG,
MKKS, MRAP2, MSL3B, MXD1, MYB, MYOD1, MYOZ3, NAA11, NANOS1, NEIL2, NFE2L3, NLRP4, NME5, NMU, NOBOX, NOX5, NPAS3, NPHP1, NR1D2, NR1I2, NR2E3, NTRK2, NUDT22, OR14K1, OR2AK2,
OR5AC1, OVGP1, PACRGL, PARP8, PCDHAC1, PCDHB15, PCDHB6, PCDHGA8, PDCD1, PDE6A, PDX1, PEAK3, PEX2, PLA2G4F, PLEKHG7, PRELID2, PRICKLE3, PRLR, PRR15L, PRR16, PTH2R, RAPGEF3, RASGRP3, RASL10A, RASSF9,
RBFOX3, RFX2, RNF148, RNF19B, RRM2, RUNX2, SAYSD1, SCGB2A2, SCN1B, SCN8A, SEMA6A, SEZ6, SGK2, SLA, SLC25A39, SLC25A47, SLC35D2, SLC35D3, SLC35G2, SLC45A3, SLC5A8, SLC6A7, SLC9A9, SLITRK1, SLURP1,
SMO, SMOC2, SNX32, SOCS6, SOHLH2, SOWAHD, SPACDR, SPATC1, SPINK6, SPINK9, SPSB1, STARD4, STARD6, STK31, STOML1, STYXL2, SVOPL, SYCP3, SYNPR, TCF7, TEDC2, TERB2, TEX55, TGM5, TIRAP,
TLCD2, TM2D1, TM4SF20, TMBIM4, TMEM125, TMEM14A, TMEM156, TMEM86A, TMPRSS4, TNFSF10, TRAIP, TRIM40, TRIM50, TRPC7, TTC22, TTC41P, UBE2NL, UBXN10, UGT1A3, UGT3A2, VHLL, VN1R3, VSIG8, WFDC12, WNT11,
YPEL3, ZBED6, ZDHHC12, ZDHHC9, ZFP30, ZNF10, ZNF133, ZNF160, ZNF175, ZNF189, ZNF212, ZNF222, ZNF280B, ZNF334, ZNF530, ZNF534, ZNF548, ZNF57, ZNF649, ZNF665, ZNF669, ZNF750, ZNF790, ZNF791, ZSWIM6,
ZSWIM7
